DIPHENIDOL
Homo sapiens, DSigDB

Evidence: approved drug, PubChem bioassay activity

Targets (10):
- CHRM1 (cholinergic receptor muscarinic 1): IC50 0.324 uM
- CHRM2 (cholinergic receptor muscarinic 2): IC50 0.77 uM
- CHRM3 (cholinergic receptor muscarinic 3): IC50 0.245 uM
- CHRM4 (cholinergic receptor muscarinic 4): IC50 0.271 uM
- CHRM5 (cholinergic receptor muscarinic 5): IC50 1.191 uM
- CYP2D6 (cytochrome P450 family 2 subfamily D member 6 (gene/pseudogene)): Potency 0.1259 uM; IC50 0.3263 uM
- DRD2 (dopamine receptor D2): IC50 3.29 uM
- DRD3 (dopamine receptor D3): IC50 2.311 uM
- HTR2A (5-hydroxytryptamine receptor 2A): IC50 2.586 uM
- SIGMAR1 (sigma receptor chaperone 1): IC50 0.256 uM
